RBMX
Homo sapiens, Enrichr library BioPlex 2017

Set type: proteins that physically interact with the named protein or belong to its complex
Resource: http://bioplex.hms.harvard.edu/

Genes (17):
YTHDC1, RBM45, FAM120A, MTERF3, HPD, NCOA5, ELAVL2, NGRN, SNRNP70, P3H2, TWNK, YARS2, MALSU1, PTCD1, TRUB2, NIF3L1, QKI
